microRNA set: TNPO2
Species: Homo sapiens
Database: miEAA, NPInter mature

microRNAs (127):
hsa-miR-1-3p, hsa-miR-103a-2-5p, hsa-miR-105-3p, hsa-miR-1180-3p, hsa-miR-1207-3p, hsa-miR-1225-3p, hsa-miR-1252-5p, hsa-miR-1255a, hsa-miR-1255b-5p, hsa-miR-125b-1-3p, hsa-miR-125b-2-3p, hsa-miR-1260b, hsa-miR-1266-5p, hsa-miR-1323, hsa-miR-1324, hsa-miR-133a-3p, hsa-miR-133b, hsa-miR-134-5p, hsa-miR-135a-5p, hsa-miR-135b-3p, hsa-miR-136-3p, hsa-miR-1469, hsa-miR-146a-3p, hsa-miR-146b-3p, hsa-miR-1470,
hsa-miR-147a, hsa-miR-148a-3p, hsa-miR-150-3p, hsa-miR-181a-3p, hsa-miR-184, hsa-miR-1909-3p, hsa-miR-191-3p, hsa-miR-1911-3p, hsa-miR-1914-3p, hsa-miR-1915-3p, hsa-miR-19a-3p, hsa-miR-19b-1-5p, hsa-miR-200b-3p, hsa-miR-206, hsa-miR-2115-3p, hsa-miR-2117, hsa-miR-216a-3p, hsa-miR-221-3p, hsa-miR-224-3p, hsa-miR-2355-5p, hsa-miR-25-3p, hsa-miR-26a-1-3p, hsa-miR-2861, hsa-miR-298, hsa-miR-302a-3p,
hsa-miR-302b-3p, hsa-miR-302d-3p, hsa-miR-3065-3p, hsa-miR-3121-3p, hsa-miR-3125, hsa-miR-3126-3p, hsa-miR-3133, hsa-miR-3142, hsa-miR-3148, hsa-miR-3162-5p, hsa-miR-3168, hsa-miR-3175, hsa-miR-3180-3p, hsa-miR-3199, hsa-miR-320a-3p, hsa-miR-320b, hsa-miR-320e, hsa-miR-325, hsa-miR-326, hsa-miR-329-3p, hsa-miR-330-3p, hsa-miR-362-3p, hsa-miR-384, hsa-miR-4252, hsa-miR-4254,
hsa-miR-4270, hsa-miR-4282, hsa-miR-4284, hsa-miR-4289, hsa-miR-4292, hsa-miR-4301, hsa-miR-432-3p, hsa-miR-4328, hsa-miR-483-3p, hsa-miR-485-3p, hsa-miR-490-3p, hsa-miR-504-5p, hsa-miR-510-5p, hsa-miR-513b-5p, hsa-miR-517-5p, hsa-miR-520a-3p, hsa-miR-522-3p, hsa-miR-525-3p, hsa-miR-526b-3p, hsa-miR-548a-3p, hsa-miR-548c-3p, hsa-miR-548e-3p, hsa-miR-548f-3p, hsa-miR-548g-3p, hsa-miR-548m,
hsa-miR-548o-3p, hsa-miR-548u, hsa-miR-548x-3p, hsa-miR-573, hsa-miR-574-3p, hsa-miR-579-3p, hsa-miR-589-3p, hsa-miR-591, hsa-miR-600, hsa-miR-613, hsa-miR-615-3p, hsa-miR-618, hsa-miR-628-3p, hsa-miR-633, hsa-miR-645, hsa-miR-657, hsa-miR-664a-3p, hsa-miR-670-3p, hsa-miR-6884-5p, hsa-miR-7-1-3p, hsa-miR-7-2-3p, hsa-miR-708-3p, hsa-miR-758-3p, hsa-miR-769-3p, hsa-miR-802,
hsa-miR-888-3p, hsa-miR-922
